arachidonate 8(R)-lipoxygenase activity
Bos taurus, Gene Ontology annotations

Catalysis of the reaction: arachidonate + O2 = (5Z,8R,9E,11Z,14Z)-8-hydroperoxyicosa-5,9,11,14-tetraenoate.

Identifier: GO:0047677
Parent terms: is a oxidoreductase activity, acting on single donors with incorporation of molecular oxygen, incorporation of two atoms of oxygen
Aspect: molecular function
Evidence codes: IEA electronic annotation

Genes annotated directly (1):
- ALOX12B (arachidonate 12-lipoxygenase, 12R type): enables, IEA
